# PMC1551980__F4

Organism: Homo sapiens
Source: Harmonizome dataset PFOCR Pathway Figure Associations 2024
Set type: pathway
Association: protein-pathway associations extracted from figures in published literature
Measurement: association by literature curation

Ubiquitin Signaling in the NFKB Pathway (Pathway Figure Optical Character Recognition, )

Genes (7):
MYD88, BCL10, TRAF6, TRADD, TRAF2, MALT1, NOD2

Study: PMC1551980
Link: https://pfocr.wikipathways.org/figures/PMC1551980__F4.html
